Acinonyx jubatus: curated Gene Ontology annotations
Source: UniProt-GOA
Evidence codes: IPI physical interaction; ISS sequence or structural similarity

early endosome (cellular component, GO:0005769)
- APOA5 (Apolipoprotein A-V): located in, ISS

extracellular exosome (cellular component, GO:0070062)
- APOE (Apolipoprotein E): located in, ISS

extracellular region (cellular component, GO:0005576)
- APOE: located in, ISS
- APOC3 (Apolipoprotein C-III): located in, ISS
- APOA2 (Apolipoprotein A-II): located in, ISS
- APOA5: located in, ISS
- APOC2 (Apolipoprotein C-II): located in, ISS
- APOA1 (Apolipoprotein A-I): located in, ISS
- APOC1 (Apolipoprotein C-I): located in, ISS
- APOA4 (Apolipoprotein A-IV): located in, ISS

extracellular vesicle (cellular component, GO:1903561)
- APOE: located in, ISS

late endosome (cellular component, GO:0005770)
- APOA5: located in, ISS

membrane (cellular component, GO:0016020)
- LVRN (Aminopeptidase Q): located in, ISS

mitochondrial inner membrane (cellular component, GO:0005743)
- MT-CYB (Cytochrome b): located in, ISS
- MT-ND4L (NADH-ubiquinone oxidoreductase chain 4L): located in, ISS

multivesicular body, internal vesicle (cellular component, GO:0097487)
- APOE: located in, ISS

respiratory chain complex I (cellular component, GO:0045271)
- MT-ND4L: part of, ISS

melanosome organization (biological process, GO:0032438)
- APOE: involved in, ISS

negative regulation of amyloid fibril formation (biological process, GO:1905907)
- APOE: involved in, ISS

positive regulation of amyloid-beta clearance (biological process, GO:1900223)
- APOE: involved in, ISS

positive regulation of cholesterol efflux (biological process, GO:0010875)
- APOA1: involved in, ISS

positive regulation of phagocytosis (biological process, GO:0050766)
- APOA2: involved in, ISS
- APOA1: involved in, ISS

positive regulation of phospholipid efflux (biological process, GO:1902995)
- APOA1: involved in, ISS

protein stabilization (biological process, GO:0050821)
- APOA2: involved in, ISS
- APOA1: involved in, ISS

NADH dehydrogenase (ubiquinone) activity (molecular function, GO:0008137)
- MT-ND4L: enables, ISS

identical protein binding (molecular function, GO:0042802)
- LOC106977467 (Serum amyloid A protein): enables, IPI with UniProtKB:B0M1H2 PMID:18474855

protein homodimerization activity (molecular function, GO:0042803)
- APOA1: enables, ISS
